Organism: Homo sapiens
Source: TFLink, small- and large-scale evidence (part 1 of 4)

Targets (13190):
AAAS, AACS, AAGAB, AAK1, AAMDC, AAMP, AANAT, AAR2, AARS1, AARS2, AARSD1, AASDH, AASS, AATF, ABAT, ABCA10, ABCA12, ABCA2, ABCA3, ABCA4, ABCA5, ABCA6, ABCA7, ABCA9, ABCB1,
ABCB10, ABCB6, ABCB7, ABCB8, ABCB9, ABCC1, ABCC11, ABCC12, ABCC2, ABCC3, ABCC4, ABCC5, ABCC8, ABCD1, ABCD2, ABCD3, ABCD4, ABCE1, ABCF1, ABCF2, ABCF3, ABCG1, ABCG4, ABHD10, ABHD11,
ABHD12, ABHD13, ABHD14A, ABHD14A-ACY1, ABHD14B, ABHD15, ABHD16A, ABHD17A, ABHD17B, ABHD18, ABHD2, ABHD3, ABHD4, ABHD5, ABHD6, ABHD8, ABI1, ABI2, ABI3BP, ABITRAM, ABL1, ABL2, ABLIM1, ABLIM2, ABLIM3,
ABR, ABRACL, ABRAXAS2, ABT1, ABTB1, ABTB2, ABTB3, ACAA1, ACAA2, ACACA, ACACB, ACAD10, ACAD11, ACAD8, ACAD9, ACADL, ACADS, ACADSB, ACADVL, ACAP1, ACAP2, ACAP3, ACAT1, ACAT2, ACBD3,
ACBD4, ACBD5, ACBD6, ACBD7, ACCS, ACD, ACE, ACER2, ACER3, ACHE, ACIN1, ACKR2, ACKR3, ACLY, ACO1, ACO2, ACOT11, ACOT13, ACOT7, ACOT8, ACOT9, ACOX1, ACOX2, ACOX3, ACOXL,
ACP2, ACP3, ACP4, ACP6, ACP7, ACSBG2, ACSF2, ACSF3, ACSL3, ACSL4, ACSL5, ACSL6, ACSM1, ACSM3, ACSM4, ACSS2, ACTA2, ACTB, ACTBL2, ACTG1, ACTL6A, ACTMAP, ACTN1, ACTN2, ACTN3,
ACTN4, ACTR10, ACTR1A, ACTR1B, ACTR2, ACTR3, ACTR3B, ACTR3C, ACTR5, ACTR6, ACTR8, ACTRT3, ACVR1, ACVR1B, ACVR1C, ACVR2A, ACVR2B, ACVRL1, ACY1, ACYP1, ACYP2, ADA2, ADAM10, ADAM11, ADAM15,
ADAM17, ADAM19, ADAM22, ADAM29, ADAM8, ADAM9, ADAMTS1, ADAMTS10, ADAMTS14, ADAMTS17, ADAMTS18, ADAMTS19, ADAMTS4, ADAMTS5, ADAMTS6, ADAMTS7, ADAMTS9, ADAMTSL1, ADAMTSL2, ADAMTSL3, ADAMTSL4, ADAMTSL5, ADAP1, ADAP2, ADAR,
ADARB1, ADAT1, ADAT2, ADAT3, ADCK1, ADCK2, ADCK5, ADCY3, ADCY4, ADCY6, ADCY7, ADCY8, ADCY9, ADCYAP1, ADD1, ADD3, ADGB, ADGRA2, ADGRA3, ADGRB1, ADGRB2, ADGRB3, ADGRE2, ADGRE3, ADGRE5,
ADGRF1, ADGRF2P, ADGRF3, ADGRF4, ADGRG1, ADGRG3, ADGRG6, ADGRG7, ADGRL1, ADGRL2, ADGRV1, ADH4, ADH5, ADH7, ADHFE1, ADI1, ADIPOQ, ADIPOR1, ADIRF, ADISSP, ADK, ADM, ADNP, ADNP2, ADO,
ADORA2A, ADORA2B, ADORA3, ADPGK, ADPRHL1, ADPRM, ADPRS, ADRA1D, ADRA2B, ADRA2C, ADRB1, ADRB3, ADRM1, ADSL, ADSS1, ADSS2, ADTRP, AEN, AFAP1, AFAP1L2, AFDN, AFF1, AFF4, AFG1L, AFG2A,
AFG2B, AFG3L2, AFMID, AFP, AFTPH, AGA, AGAP1, AGAP2, AGAP3, AGBL1, AGBL2, AGBL3, AGBL5, AGFG1, AGFG2, AGGF1, AGK, AGL, AGMAT, AGO1, AGO2, AGO3, AGO4, AGPAT1, AGPAT2,
AGPAT3, AGPAT4, AGPAT5, AGPS, AGR3, AGRN, AGT, AGTPBP1, AGTR1, AGTRAP, AHCTF1, AHCY, AHCYL1, AHCYL2, AHDC1, AHI1, AHNAK, AHNAK2, AHR, AHSA1, AHSA2P, AHSG, AIDA, AIF1L, AIFM1,
AIFM2, AIFM3, AIG1, AIMP1, AIMP2, AIP, AIRIM, AJAP1, AJM1, AJUBA, AK1, AK2, AK3, AK4, AK6, AK7, AK9, AKAP1, AKAP10, AKAP11, AKAP12, AKAP13, AKAP17A, AKAP19, AKAP3,
AKAP5, AKAP6, AKAP7, AKAP8, AKAP8L, AKAP9, AKIP1, AKIRIN1, AKIRIN2, AKNAD1, AKR1A1, AKR1B1, AKR1B15, AKR1C3, AKR1D1, AKR1E2, AKR7A2, AKR7A3, AKT1, AKT1S1, AKT2, AKT3, ALAD, ALAS1, ALCAM,
ALDH16A1, ALDH18A1, ALDH1A1, ALDH1A2, ALDH1A3, ALDH1B1, ALDH1L1, ALDH2, ALDH3A1, ALDH3A2, ALDH3B2, ALDH4A1, ALDH5A1, ALDH6A1, ALDH7A1, ALDOA, ALG1, ALG10, ALG10B, ALG11, ALG12, ALG13, ALG14, ALG2, ALG3,
ALG5, ALG6, ALG8, ALG9, ALKAL2, ALKBH1, ALKBH2, ALKBH3, ALKBH4, ALKBH5, ALKBH6, ALKBH7, ALLC, ALMS1, ALOX5AP, ALOXE3, ALPI, ALPK2, ALS2, ALS2CL, ALYREF, AMACR, AMBRA1, AMD1, AMDHD1,
AMDHD2, AMER1, AMFR, AMH, AMHR2, AMIGO2, AMIGO3, AMMECR1, AMMECR1L, AMN1, AMOT, AMOTL1, AMOTL2, AMPD1, AMPD2, AMPD3, AMPH, AMZ2, ANAPC1, ANAPC10, ANAPC13, ANAPC15, ANAPC16, ANAPC2, ANAPC4,
ANAPC5, ANAPC7, ANG, ANGEL1, ANGEL2, ANGPT1, ANGPTL1, ANGPTL2, ANGPTL4, ANGPTL5, ANGPTL8, ANK1, ANK2, ANK3, ANKAR, ANKDD1A, ANKFY1, ANKH, ANKHD1, ANKHD1-EIF4EBP3, ANKIB1, ANKLE2, ANKMY1, ANKMY2, ANKRA2,
ANKRD1, ANKRD10, ANKRD11, ANKRD12, ANKRD13A, ANKRD13B, ANKRD13C, ANKRD13C-DT, ANKRD13D, ANKRD16, ANKRD17, ANKRD18A, ANKRD2, ANKRD22, ANKRD23, ANKRD24, ANKRD26, ANKRD28, ANKRD29, ANKRD31, ANKRD33B, ANKRD34A, ANKRD34B, ANKRD37, ANKRD39,
ANKRD40, ANKRD40CL, ANKRD42, ANKRD44, ANKRD46, ANKRD49, ANKRD50, ANKRD52, ANKRD53, ANKRD54, ANKRD6, ANKRD62, ANKRD63, ANKRD65, ANKRD7, ANKRD9, ANKS1A, ANKS1B, ANKS3, ANKS6, ANKUB1, ANKZF1, ANLN, ANO1, ANO10,
ANO2, ANO6, ANO8, ANO9, ANP32A, ANP32B, ANP32E, ANPEP, ANTKMT, ANTXR1, ANTXR2, ANTXRL, ANXA1, ANXA11, ANXA2, ANXA2R, ANXA3, ANXA4, ANXA5, ANXA6, ANXA7, ANXA9, AOAH, AOC3, AOPEP,
AOX1, AP1AR, AP1B1, AP1G1, AP1G2, AP1M1, AP1S1, AP1S2, AP1S3, AP2A1, AP2B1, AP2M1, AP2S1, AP3B1, AP3B2, AP3D1, AP3M1, AP3M2, AP3S1, AP3S2, AP4B1, AP4E1, AP4M1, AP5B1, AP5M1,
AP5S1, AP5Z1, APAF1, APBA1, APBA2, APBA3, APBB1, APBB1IP, APBB2, APBB3, APC2, APCDD1, APCS, APEH, APEX1, APEX2, APH1A, API5, APIP, APLF, APLN, APLP1, APLP2, APMAP, APOA2,
APOBEC3B, APOBEC3D, APOBEC3H, APOE, APOH, APOL6, APOLD1, APOM, APOO, APOOL, APP, APPBP2, APPL1, APPL2, APRT, APTX, AQP11, AQP3, AQP4, AQP5, AQP7, AQR, ARAF, ARAP1, ARAP2,
ARAP3, ARB2A, ARC, ARCN1, AREG, AREL1, ARF1, ARF3, ARF4, ARF5, ARF6, ARFGAP1, ARFGAP2, ARFGAP3, ARFGEF1, ARFGEF2, ARFGEF3, ARFIP1, ARFIP2, ARFRP1, ARG2, ARGFX, ARGLU1, ARHGAP1, ARHGAP10,
ARHGAP11A, ARHGAP11B, ARHGAP12, ARHGAP15, ARHGAP17, ARHGAP18, ARHGAP19, ARHGAP21, ARHGAP22, ARHGAP23, ARHGAP24, ARHGAP25, ARHGAP26, ARHGAP27, ARHGAP28, ARHGAP29, ARHGAP31, ARHGAP32, ARHGAP33, ARHGAP4, ARHGAP40, ARHGAP42, ARHGAP44, ARHGAP45, ARHGAP5,
ARHGAP8, ARHGAP9, ARHGDIA, ARHGDIB, ARHGEF1, ARHGEF10, ARHGEF10L, ARHGEF11, ARHGEF12, ARHGEF16, ARHGEF17, ARHGEF18, ARHGEF19, ARHGEF2, ARHGEF28, ARHGEF3, ARHGEF33, ARHGEF37, ARHGEF38, ARHGEF39, ARHGEF4, ARHGEF40, ARHGEF6, ARID1A, ARID1B,
ARID2, ARID3A, ARID3B, ARID3C, ARID4A, ARID4B, ARID5A, ARID5B, ARIH1, ARIH2, ARIH2OS, ARK2C, ARK2N, ARL1, ARL10, ARL13B, ARL14, ARL14EP, ARL14EPL, ARL15, ARL16, ARL2, ARL2-SNX15, ARL2BP, ARL3,
ARL4A, ARL4C, ARL4D, ARL5A, ARL5B, ARL5C, ARL6, ARL6IP1, ARL6IP5, ARL6IP6, ARL8A, ARL8B, ARLN, ARMC1, ARMC10, ARMC2, ARMC5, ARMC6, ARMC7, ARMC8, ARMC9, ARMCX5, ARMH1, ARMH3, ARMH4,
ARNT, ARNT2, ARPC1A, ARPC1B, ARPC2, ARPC3, ARPC4, ARPC4-TTLL3, ARPC5, ARPC5L, ARPIN, ARPIN-AP3S2, ARPP19, ARPP21, ARRB1, ARRB2, ARRDC1, ARRDC2, ARRDC3, ARRDC4, ARSB, ARSD, ARSG, ARSI, ARSJ,
ARSK, ART1, ART3, ART5, ARV1, ARVCF, ARX, ASAH1, ASAH2B, ASAP1, ASAP2, ASAP3, ASB1, ASB13, ASB14, ASB2, ASB3, ASB5, ASB6, ASB7, ASB8, ASB9, ASCC1, ASCC2, ASCC3,
ASCL2, ASCL4, ASCL5, ASDURF, ASF1A, ASF1B, ASGR1, ASH1L, ASH2L, ASIC1, ASIC2, ASIC3, ASIP, ASL, ASMTL, ASNS, ASNSD1, ASPH, ASPHD1, ASPHD2, ASPM, ASPNAT, ASPSCR1, ASRGL1, ASS1,
ASTE1, ASTL, ASXL1, ASXL2, ASXL3, ATAD1, ATAD2, ATAD2B, ATAD3A, ATAD3B, ATAD5, ATAT1, ATE1, ATF1, ATF2, ATF3, ATF4, ATF5, ATF6, ATF6B, ATF7, ATF7-NPFF, ATF7IP, ATG10, ATG101,
ATG12, ATG13, ATG14, ATG16L1, ATG16L2, ATG2A, ATG3, ATG4A, ATG4B, ATG4C, ATG4D, ATG5, ATG7, ATG9A, ATIC, ATL1, ATL2, ATL3, ATM, ATMIN, ATN1, ATOH1, ATOH8, ATOSA, ATOSB,
ATOX1, ATP10B, ATP10D, ATP11A, ATP11B, ATP13A1, ATP13A2, ATP13A3, ATP13A4, ATP13A5, ATP1A1, ATP1A3, ATP1A4, ATP1B1, ATP1B3, ATP23, ATP2A2, ATP2A3, ATP2B1, ATP2B4, ATP2C1, ATP2C2, ATP5F1A, ATP5F1B, ATP5F1C,
ATP5F1D, ATP5F1E, ATP5IF1, ATP5MC1, ATP5MC2, ATP5MC3, ATP5ME, ATP5MF, ATP5MF-PTCD1, ATP5MG, ATP5MJ, ATP5MK, ATP5PB, ATP5PD, ATP5PF, ATP5PO, ATP6AP1, ATP6AP1L, ATP6AP2, ATP6V0A1, ATP6V0A4, ATP6V0B, ATP6V0C, ATP6V0D1, ATP6V0D2,
ATP6V0E1, ATP6V0E2, ATP6V1A, ATP6V1B2, ATP6V1C1, ATP6V1C2, ATP6V1D, ATP6V1E1, ATP6V1E2, ATP6V1F, ATP6V1G1, ATP6V1G2, ATP6V1G2-DDX39B, ATP6V1H, ATP7A, ATP7B, ATP8A1, ATP8A2, ATP8B1, ATP8B2, ATP8B3, ATP8B4, ATP9B, ATPAF1, ATPAF2,
ATPSCKMT, ATR, ATRAID, ATRIP, ATRN, ATRNL1, ATRX, ATXN1, ATXN10, ATXN1L, ATXN2, ATXN2L, ATXN3, ATXN7, ATXN7L1, ATXN7L3, ATXN7L3B, AUH, AUNIP, AUP1, AURKA, AURKAIP1, AURKB, AUTS2, AVL9,
AVPI1, AVPR1A, AVPR2, AXDND1, AXIN1, AXIN2, AXL, AZI2, AZIN1, AZIN2, B2M, B3GALNT1, B3GALNT2, B3GALT2, B3GALT4, B3GALT5, B3GALT6, B3GAT1, B3GAT3, B3GLCT, B3GNT2, B3GNT3, B3GNT4, B3GNT5, B3GNT7,
B4GALNT1, B4GALNT3, B4GALT1, B4GALT3, B4GALT4, B4GALT5, B4GALT6, B4GALT7, B4GAT1, B9D1, B9D2, BAALC, BAAT, BABAM1, BACE1, BACE2, BACH1, BACH2, BAD, BAG1, BAG2, BAG3, BAG4, BAG5, BAG6,
BAHCC1, BAHD1, BAIAP2, BAIAP2L1, BAIAP3, BAK1, BAMBI, BANF1, BANK1, BANP, BAP1, BAP18, BARHL1, BARX1, BARX2, BASP1, BATF, BATF2, BATF3, BAX, BAZ1A, BAZ1B, BAZ2A, BAZ2B, BBC3,
BBIP1, BBLN, BBOF1, BBOX1, BBS1, BBS10, BBS2, BBS4, BBS7, BBS9, BBX, BCAN, BCAP29, BCAP31, BCAR1, BCAR3, BCAS1, BCAS2, BCAS3, BCAS4, BCAT1, BCAT2, BCCIP, BCDIN3D, BCHE,
BCKDHA, BCKDHB, BCKDK, BCL10, BCL11A, BCL11B, BCL2, BCL2A1, BCL2L1, BCL2L11, BCL2L12, BCL2L13, BCL2L14, BCL2L15, BCL2L2, BCL3, BCL6, BCL7B, BCL7C, BCL9, BCL9L, BCLAF1, BCO2, BCOR, BCORL1,
BCR, BCS1L, BDH1, BDH2, BDKRB1, BDKRB2, BDP1, BECN1, BEGAIN, BEND3, BEND6, BEND7, BEST1, BEST3, BET1, BET1L, BEX3, BFAR, BFSP1, BHLHA9, BHLHE22, BHLHE40, BHLHE41, BHMT, BICD1,
BICD2, BICDL1, BICDL2, BICRAL, BIK, BIN1, BIRC2, BIRC3, BIRC5, BIRC6, BIRC7, BIVM, BIVM-ERCC5, BKGD, BLACE, BLCAP, BLK, BLM, BLMH, BLNK, BLOC1S1, BLOC1S2, BLOC1S3, BLOC1S4, BLOC1S5,
BLOC1S5-TXNDC5, BLOC1S6, BLTP1, BLTP2, BLTP3A, BLTP3B, BLVRA, BLVRB, BLZF1, BMAL2, BMERB1, BMF, BMI1, BMP2, BMP2K, BMP4, BMP5, BMP6, BMP7, BMP8A, BMP8B, BMPR1A, BMPR1B, BMPR2, BMS1,
BMX, BNC1, BNC2, BNIP1, BNIP2, BNIP3, BNIP3L, BNIPL, BOC, BOD1, BOD1L1, BOLA1, BOLA3, BOP1, BORA, BORCS5, BORCS6, BORCS7, BORCS7-ASMT, BORCS8, BPGM, BPHL, BPI, BPIFB2, BPIFB4,
BPIFB6, BPNT1, BPNT2, BPTF, BRAF, BRAP, BRAT1, BRCA1, BRCA2, BRCC3, BRD1, BRD10, BRD2, BRD3, BRD3OS, BRD4, BRD7, BRD8, BRD9, BRDT, BRF1, BRF2, BRI3, BRI3BP, BRICD5,
BRINP2, BRINP3, BRIP1, BRIX1, BRK1, BRME1, BRMS1, BRMS1L, BROX, BRPF1, BRPF3, BRSK1, BRSK2, BRWD1, BRWD3, BSCL2, BSDC1, BSG, BSN, BSND, BSPRY, BST1, BST2, BTAF1, BTBD1,
BTBD10, BTBD18, BTBD19, BTBD2, BTBD3, BTBD6, BTBD7, BTBD8, BTBD9, BTC, BTD, BTF3, BTF3L4, BTG1, BTG2, BTG3, BTK, BTN1A1, BTN2A1, BTN3A3, BTNL8, BTNL9, BTRC, BUB1, BUB1B,
BUB3, BUD13, BUD31, BYSL, BZW1, BZW2, C10orf105, C10orf143, C10orf55, C10orf67, C10orf90, C11orf16, C11orf24, C11orf40, C11orf52, C11orf65, C11orf68, C11orf71, C11orf86, C11orf91, C11orf98, C12orf43, C12orf57, C12orf60, C12orf76,
C13orf42, C14orf119, C14orf39, C14orf93, C15orf40, C15orf61, C15orf62, C16orf46, C16orf86, C16orf95, C17orf100, C17orf113, C17orf58, C17orf75, C18orf21, C18orf32, C18orf54, C19orf12, C19orf25, C19orf33, C19orf38, C19orf44, C19orf47, C19orf48P, C19orf53,
C19orf73, C19orf81, C19orf85, C1D, C1GALT1C1, C1orf116, C1orf159, C1orf174, C1orf21, C1orf210, C1orf226, C1orf232, C1orf35, C1orf50, C1orf52, C1orf53, C1orf56, C1orf74, C1QL3, C1QL4, C1QTNF4, C1QTNF6, C1QTNF8, C1R, C1RL,
C1S, C2, C20orf141, C20orf204, C20orf96, C21orf58, C21orf91, C22orf31, C22orf46P, C2CD2, C2CD2L, C2CD3, C2CD4A, C2CD4C, C2CD4D, C2CD5, C2orf15, C2orf42, C2orf68, C2orf69, C2orf76, C2orf80, C2orf81, C2orf92, C3,
C3orf18, C3orf38, C3orf49, C3orf52, C3orf80, C3orf86P, C4BPB, C4orf17, C4orf33, C4orf36, C4orf46, C4orf50, C4orf51, C4orf54, C5, C5AR1, C5orf15, C5orf22, C5orf24, C5orf34, C5orf47, C5orf63, C6, C6orf120, C6orf132,
C6orf136, C6orf141, C6orf15, C6orf163, C6orf47, C6orf52, C6orf58, C6orf62, C6orf89, C7, C7orf25, C8A, C8G, C8orf33, C8orf34, C8orf44, C8orf58, C8orf74, C8orf76, C8orf82, C8orf88, C8orf89, C9, C9orf152, C9orf40,
C9orf43, C9orf72, C9orf78, C9orf85, CA1, CA11, CA12, CA13, CA2, CA3, CA4, CA7, CA8, CAAP1, CAB39, CAB39L, CABCOCO1, CABIN1, CABLES1, CABLES2, CABYR, CACFD1, CACHD1, CACNA1A, CACNA1D,
CACNA1G, CACNA1H, CACNA1S, CACNA2D1, CACNA2D2, CACNB2, CACNB4, CACNG6, CACNG8, CACTIN, CACUL1, CACYBP, CAD, CADM2, CADM4, CADPS2, CAGE1, CALB2, CALCOCO1, CALCOCO2, CALCRL, CALD1, CALHM1, CALHM2, CALHM3,
CALHM4, CALHM5, CALM1, CALM2, CALM3, CALR, CALR3, CALU, CAMK1, CAMK1D, CAMK1G, CAMK2D, CAMK2G, CAMK2N1, CAMK2N2, CAMKK1, CAMKK2, CAMKMT, CAMLG, CAMP, CAMSAP1, CAMSAP2, CAMSAP3, CAMTA1, CAMTA2,
CAND1, CAND2, CANT1, CANX, CAP1, CAPG, CAPN1, CAPN10, CAPN15, CAPN2, CAPN3, CAPN5, CAPN7, CAPN8, CAPNS1, CAPRIN1, CAPRIN2, CAPS2, CAPZA1, CAPZA2, CAPZB, CARD10, CARD14, CARD19, CARD6,
CARD8, CARD9, CARF, CARHSP1, CARINH, CARM1, CARMIL1, CARMIL2, CARMIL3, CARNMT1, CARS1, CARS2, CASC3, CASK, CASKIN2, CASP1, CASP2, CASP3, CASP4, CASP6, CASP7, CASP8, CASP9, CASS4, CAST,
CASTOR1, CASTOR3P, CASZ1, CAT, CATSPERB, CATSPERD, CATSPERE, CATSPERG, CAV1, CAVIN1, CAVIN3, CBARP, CBFA2T2, CBFA2T3, CBFB, CBL, CBLC, CBLIF, CBLL1, CBLN3, CBR1, CBR3, CBR4, CBX1, CBX2,
CBX3, CBX4, CBX5, CBX6, CBX7, CBX8, CBY1, CC2D1A, CC2D1B, CC2D2B, CCAR1, CCAR2, CCBE1, CCDC102A, CCDC102B, CCDC106, CCDC107, CCDC110, CCDC112, CCDC116, CCDC117, CCDC12, CCDC121, CCDC122, CCDC124,
CCDC125, CCDC126, CCDC127, CCDC134, CCDC136, CCDC137, CCDC138, CCDC14, CCDC140, CCDC142, CCDC146, CCDC148, CCDC15, CCDC150, CCDC157, CCDC159, CCDC160, CCDC163, CCDC167, CCDC169, CCDC170, CCDC171, CCDC174, CCDC175, CCDC177,
CCDC180, CCDC184, CCDC186, CCDC187, CCDC190, CCDC191, CCDC192, CCDC194, CCDC196, CCDC197, CCDC198, CCDC25, CCDC28A, CCDC28A-AS1, CCDC28B, CCDC3, CCDC30, CCDC32, CCDC33, CCDC34, CCDC38, CCDC40, CCDC42, CCDC43, CCDC47,
CCDC50, CCDC57, CCDC59, CCDC6, CCDC61, CCDC62, CCDC66, CCDC68, CCDC69, CCDC7, CCDC71, CCDC71L, CCDC77, CCDC78, CCDC8, CCDC80, CCDC82, CCDC83, CCDC85A, CCDC85B, CCDC85C, CCDC86, CCDC87, CCDC88A, CCDC88B,
CCDC88C, CCDC9, CCDC90B, CCDC91, CCDC92, CCDC93, CCDC97, CCDC9B, CCHCR1, CCL2, CCL22, CCL24, CCL25, CCL26, CCL27, CCL3, CCL3L1, CCM2, CCN1, CCN2, CCN5, CCNA2, CCNB1, CCNB1IP1, CCNB3,
CCNC, CCND1, CCND2, CCND3, CCNDBP1, CCNE1, CCNE2, CCNF, CCNG1, CCNG2, CCNH, CCNI, CCNJ, CCNJL, CCNK, CCNL1, CCNL2, CCNO, CCNP, CCNT1, CCNT2, CCNYL1, CCP110, CCPG1, CCR3,
CCR4, CCR5, CCR7, CCRL2, CCS, CCSAP, CCSER1, CCSER2, CCT2, CCT3, CCT4, CCT5, CCT6A, CCT6B, CCT8, CD109, CD151, CD160, CD163, CD163L1, CD164, CD164L2, CD19, CD22, CD24,
CD274, CD276, CD2AP, CD2BP2, CD300LB, CD300LG, CD320, CD36, CD40, CD44, CD46, CD53, CD55, CD58, CD59, CD63, CD68, CD69, CD70, CD72, CD74, CD80, CD84, CD8A, CD9,
CD99L2, CDA, CDADC1, CDAN1, CDC123, CDC14A, CDC14B, CDC16, CDC20, CDC20B, CDC23, CDC25A, CDC25B, CDC25C, CDC26, CDC27, CDC34, CDC37, CDC37L1, CDC40, CDC42, CDC42BPA, CDC42BPB, CDC42BPG, CDC42EP1,
CDC42EP2, CDC42EP3, CDC42EP4, CDC42EP5, CDC42SE1, CDC42SE2, CDC45, CDC50A, CDC5L, CDC6, CDC7, CDC73, CDCA2, CDCA3, CDCA4, CDCA5, CDCA7, CDCA7L, CDCA8, CDCP1, CDCP2, CDH1, CDH10, CDH11, CDH12,
CDH15, CDH17, CDH2, CDH20, CDH22, CDH24, CDH26, CDH3, CDH6, CDHR2, CDHR3, CDIN1, CDIP1, CDIPT, CDK1, CDK10, CDK11A, CDK11B, CDK12, CDK13, CDK14, CDK15, CDK16, CDK17, CDK18,
CDK19, CDK2, CDK20, CDK2AP1, CDK2AP2, CDK3, CDK4, CDK5, CDK5R1, CDK5R2, CDK5RAP1, CDK5RAP2, CDK5RAP3, CDK6, CDK7, CDK8, CDK9, CDKAL1, CDKL1, CDKL2, CDKL3, CDKL5, CDKN1B, CDKN1C, CDKN2A,
CDKN2AIP, CDKN2B, CDKN2C, CDKN2D, CDKN3, CDNF, CDON, CDR2L, CDRT4, CDS1, CDS2, CDT1, CDV3, CDX1, CDX2, CDYL, CEACAM1, CEACAM19, CEACAM21, CEACAM5, CEACAM7, CEBPA, CEBPB, CEBPD, CEBPE,
CEBPG, CEBPZ, CEBPZOS, CECR2, CELA2B, CELF1, CELF2, CELF3, CELF5, CELSR1, CELSR2, CELSR3, CEMIP, CEMIP2, CEMP1, CENATAC, CEND1, CENPA, CENPB, CENPBD1P, CENPC, CENPE, CENPF, CENPH, CENPI,
CENPK, CENPL, CENPM, CENPN, CENPO, CENPP, CENPQ, CENPS, CENPS-CORT, CENPT, CENPU, CENPV, CENPW, CEP104, CEP112, CEP120, CEP126, CEP128, CEP131, CEP135, CEP15, CEP152, CEP162, CEP164, CEP170,
CEP170B, CEP19, CEP192, CEP20, CEP250, CEP290, CEP295, CEP350, CEP41, CEP43, CEP44, CEP55, CEP57, CEP57L1, CEP63, CEP68, CEP70, CEP72, CEP76, CEP78, CEP83, CEP85, CEP85L, CEP89, CEP95,
CEP97, CEPT1, CER1, CERK, CERKL, CERS2, CERS4, CERS5, CERT1, CES1, CES2, CES3, CETN2, CETN3, CFAP119, CFAP126, CFAP144, CFAP157, CFAP161, CFAP184, CFAP20, CFAP206, CFAP20DC, CFAP210, CFAP221,
CFAP251, CFAP263, CFAP298, CFAP298-TCP10L, CFAP299, CFAP36, CFAP410, CFAP418, CFAP43, CFAP44, CFAP45, CFAP46, CFAP47, CFAP52, CFAP54, CFAP57, CFAP58, CFAP61, CFAP65, CFAP68, CFAP69, CFAP70, CFAP73, CFAP74, CFAP77,
CFAP90, CFAP91, CFAP92, CFAP95, CFAP96, CFAP97, CFAP97D1, CFAP99, CFD, CFDP1, CFL1, CFL2, CFLAR, CFTR, CGAS, CGB1, CGB2, CGGBP1, CGN, CGRRF1, CHAC1, CHAC2, CHADL, CHAF1A, CHAF1B,
CHAMP1, CHCHD1, CHCHD10, CHCHD2, CHCHD3, CHCHD4, CHCHD5, CHCHD6, CHCHD7, CHCT1, CHD1, CHD1L, CHD2, CHD3, CHD4, CHD5, CHD6, CHD7, CHD8, CHD9, CHDH, CHEK1, CHEK2, CHERP, CHFR,
CHI3L1, CHI3L2, CHIC1, CHIC2, CHID1, CHKA, CHKB-CPT1B, CHLSN, CHM, CHML, CHMP1A, CHMP1B, CHMP2A, CHMP2B, CHMP3, CHMP4A, CHMP4B, CHMP4C, CHMP5, CHMP6, CHMP7, CHN1, CHN2, CHORDC1, CHP1,
CHPF, CHPF2, CHRAC1, CHRD, CHRM1, CHRM3, CHRM4, CHRM5, CHRNA1, CHRNA5, CHRNA6, CHRNA9, CHRNB1, CHRNB4, CHRNE, CHST11, CHST12, CHST13, CHST14, CHST15, CHST2, CHST3, CHST7, CHSY1, CHSY3,
CHTF18, CHTF8, CHTOP, CHUK, CHURC1, CHURC1-FNTB, CIAO1, CIAO2A, CIAO2B, CIAO3, CIAPIN1, CIART, CIB1, CIB2, CIBAR1, CIC, CIDEB, CIITA, CILK1, CIMAP1B, CIMAP3, CIMIP2C, CIMIP5, CINP, CIP2A,
CIPC, CIRBP, CIROZ, CIRSR, CISD1, CISD2, CISD3, CISH, CIT, CITED1, CITED2, CITED4, CIZ1, CKAP2, CKAP2L, CKAP4, CKAP5, CKB, CKLF, CKLF-CMTM1, CKMT2, CKS1B, CKS2, CLASP1, CLASP2,
CLASRP, CLBA1, CLCA2, CLCC1, CLCF1, CLCN2, CLCN3, CLCN4, CLCN5, CLCN6, CLCN7, CLCNKA, CLCNKB, CLDN1, CLDN16, CLDN19, CLDN2, CLDN23, CLDN25, CLDN3, CLDN4, CLDN6, CLDN7, CLDN8, CLDND1,
CLEC11A, CLEC12A, CLEC16A, CLEC19A, CLEC2B, CLEC4A, CLEC4C, CLEC6A, CLEC7A, CLEC9A, CLHC1, CLIC1, CLIC3, CLIC4, CLIC5, CLIC6, CLINT1, CLIP1, CLIP2, CLIP4, CLK1, CLK2, CLK3, CLK4, CLMB,
CLMP, CLN3, CLN6, CLN8, CLNK, CLNS1A, CLOCK, CLP1, CLPB, CLPP, CLPSL2, CLPTM1, CLPTM1L, CLPX, CLRN2, CLRN3, CLSTN1, CLSTN3, CLTA, CLTB, CLTC, CLTCL1, CLU, CLUH, CLUL1,
CLVS1, CLYBL, CMAS, CMBL, CMC1, CMC2, CMC4, CMIP, CMPK1, CMPK2, CMSS1, CMTM3, CMTM4, CMTM6, CMTM7, CMTM8, CMTR1, CMTR2, CNBD2, CNBP, CNDP2, CNEP1R1, CNGA1, CNGA4, CNIH1,
CNIH3, CNIH4, CNKSR1, CNKSR3, CNN1, CNN2, CNN3, CNNM2, CNNM3, CNNM4, CNOT1, CNOT10, CNOT11, CNOT12, CNOT2, CNOT3, CNOT4, CNOT6, CNOT6L, CNOT7, CNOT8, CNOT9, CNP, CNPPD1, CNPY2,
CNPY3, CNPY4, CNR1, CNR2, CNST, CNTD1, CNTLN, CNTN1, CNTN5, CNTNAP1, CNTNAP2, CNTNAP4, CNTRL, CNTROB, COA1, COA3, COA4, COA5, COA6, COA7, COA8, COASY, COBL, COCH, COG1,
COG2, COG3, COG4, COG5, COG6, COG7, COG8, COIL, COL12A1, COL13A1, COL14A1, COL16A1, COL19A1, COL1A2, COL20A1, COL25A1, COL27A1, COL4A1, COL4A2, COL4A3, COL4A4, COL4A5, COL4A6, COL5A1, COL5A2,
COL6A5, COL7A1, COL9A1, COL9A2, COL9A3, COLGALT1, COLQ, COMMD1, COMMD10, COMMD2, COMMD3, COMMD3-BMI1, COMMD4, COMMD6, COMMD7, COMMD8, COMMD9, COMT, COMTD1, COP1, COPA, COPB1, COPB2, COPE, COPG1,
COPG2, COPRS, COPS2, COPS3, COPS4, COPS5, COPS6, COPS7A, COPS7B, COPS8, COPZ1, COQ10A, COQ10B, COQ3, COQ4, COQ5, COQ6, COQ7, COQ8A, COQ8B, COQ9, CORO1A, CORO1B, CORO1C, CORO2A,
CORO2B, CORO6, CORO7, COTL1, COX10, COX11, COX14, COX15, COX16, COX17, COX18, COX19, COX20, COX4I1, COX5A, COX5B, COX6A1, COX6B1, COX7A2, COX7A2L, COX7B, COX7C, COX8A, COXFA4, COXFA4L2,
COXFA4L3, CP, CPA4, CPAP, CPB1, CPD, CPEB1, CPEB2, CPEB3, CPEB4, CPED1, CPLANE1, CPLANE2, CPLX2, CPM, CPNE1, CPNE2, CPNE3, CPNE7, CPNE8, CPOX, CPPED1, CPQ, CPS1, CPSF1,
CPSF2, CPSF3, CPSF4, CPSF4L, CPSF6, CPSF7, CPT1A, CPT1C, CPTP, CPVL, CPXM1, CPZ, CR2, CRABP2, CRACD, CRACDL, CRACR2B, CRADD, CRAMP1, CRAT, CRB2, CRBN, CREB1, CREB3, CREB3L1,
CREB3L2, CREB3L4, CREB5, CREBBP, CREBL2, CREBRF, CREBZF, CREG1, CREG2, CRELD1, CRELD2, CREM, CRHR1, CRIM1, CRIP1, CRIP2, CRIP3, CRIPAK, CRIPT, CRIPTO, CRISPLD2, CRK, CRKL, CRLF1, CRLF2,
CRLF3, CRLS1, CRMP1, CROCC, CROT, CRPPA, CRTAP, CRTC1, CRTC2, CRTC3, CRY1, CRY2, CRYBB1, CRYBG1, CRYBG2, CRYBG3, CRYGN, CRYGS, CRYL1, CRYZ, CRYZL1, CS, CSAD, CSDC2, CSDE1,
CSE1L, CSF2RB, CSF3R, CSGALNACT1, CSGALNACT2, CSH2, CSHL1, CSK, CSKMT, CSMD1, CSMD3, CSN1S1, CSNK1A1, CSNK1D, CSNK1E, CSNK1G1, CSNK1G2, CSNK1G3, CSNK2A1, CSNK2A2, CSNK2B, CSPG4, CSPP1, CSRNP1, CSRNP2,
CSRP1, CSRP2, CST11, CST6, CST7, CSTA, CSTB, CSTF1, CSTF2, CSTF2T, CSTF3, CSTPP1, CT62, CT83, CTBP1, CTBP2, CTC1, CTCF, CTDNEP1, CTDP1, CTDSP1, CTDSP2, CTDSPL, CTDSPL2, CTF1,
CTH, CTHRC1, CTIF, CTNNA1, CTNNA2, CTNNA3, CTNNAL1, CTNNB1, CTNNBIP1, CTNNBL1, CTNND1, CTNND2, CTPS1, CTR9, CTSA, CTSB, CTSC, CTSD, CTSE, CTSG, CTSH, CTSZ, CTTN, CTTNBP2, CTTNBP2NL,
CTU1, CTU2, CTXN1, CTXN2, CUEDC1, CUEDC2, CUL1, CUL2, CUL3, CUL4A, CUL4B, CUL5, CUL7, CUL9, CUTA, CUTC, CUX1, CUZD1, CWC15, CWC22, CWC25, CWC27, CWF19L1, CWF19L2, CX3CL1,
CXADR, CXCL1, CXCL11, CXCL16, CXCL2, CXCL5, CXCL6, CXCL8, CXCR1, CXCR4, CXCR5, CXorf38, CXorf58, CXXC1, CXXC4, CXXC5, CYB561, CYB561A3, CYB561D1, CYB561D2, CYB5A, CYB5B, CYB5D1, CYB5D2, CYB5R1,
CYB5R2, CYB5R4, CYB5R5, CYBA, CYBB, CYBC1, CYBRD1, CYC1, CYCS, CYFIP1, CYFIP2, CYGB, CYLD, CYP17A1, CYP1A1, CYP1B1, CYP20A1, CYP24A1, CYP26A1, CYP26B1, CYP27A1, CYP27B1, CYP2B6, CYP2C18, CYP2E1,
CYP2R1, CYP2S1, CYP39A1, CYP3A43, CYP3A5, CYP46A1, CYP4B1, CYP4F11, CYP4F12, CYP4F22, CYP4F3, CYP4V2, CYP51A1, CYREN, CYRIB, CYS1, CYSRT1, CYSTM1, CYTH1, CYTH2, CYTH3, CYTIP, CZIB, DAAM1, DAB1,
DAB2, DAB2IP, DACH1, DACT3, DAD1, DAGLA, DAGLB, DALRD3, DAO, DAOA, DAP, DAP3, DAPK2, DAPK3, DAPL1, DAPP1, DARS1, DARS2, DAXX, DAZAP1, DBF4, DBF4B, DBI, DBN1, DBNDD1,
DBNL, DBP, DBR1, DBT, DCAF1, DCAF10, DCAF11, DCAF13, DCAF15, DCAF16, DCAF17, DCAF4, DCAF5, DCAF6, DCAF7, DCAF8, DCAKD, DCBLD2, DCD, DCDC2, DCK, DCLK1, DCLK2, DCLK3, DCLRE1A,
DCLRE1B, DCLRE1C, DCN, DCP1A, DCP1B, DCP2, DCPH1, DCSTAMP, DCTD, DCTN1, DCTN2, DCTN3, DCTN4, DCTN5, DCTN6, DCTPP1, DCUN1D2, DCUN1D3, DCUN1D4, DCUN1D5, DCXR, DDA1, DDAH1, DDB1, DDB2,
DDHD1, DDHD2, DDI2, DDIAS, DDIT3, DDIT4, DDN, DDOST, DDR1, DDRGK1, DDX1, DDX10, DDX11, DDX18, DDX19A, DDX19B, DDX20, DDX21, DDX23, DDX24, DDX25, DDX27, DDX28, DDX31, DDX39A,
DDX39B, DDX3X, DDX41, DDX42, DDX43, DDX46, DDX47, DDX49, DDX5, DDX50, DDX51, DDX54, DDX55, DDX56, DDX59, DDX6, DDX60, DDX60L, DEAF1, DECR1, DECR2, DEDD, DEDD2, DEF6, DEF8,
DEFA5, DEFA6, DEFB1, DEFB125, DEFB132, DEFB135, DEGS1, DEK, DELE1, DELEC1, DEMA1, DENND10, DENND11, DENND1A, DENND1B, DENND1C, DENND2B, DENND2C, DENND2D, DENND3, DENND4A, DENND4B, DENND4C, DENND5A, DENND5B,
DENND6A, DENND6B, DENR, DEPDC1, DEPDC1B, DEPDC4, DEPDC5, DEPDC7, DEPP1, DEPTOR, DERA, DERL1, DERL2, DERPC, DESI1, DESI2, DET1, DEXI, DFFA, DFFB, DGAT1, DGAT2, DGCR2, DGCR6L, DGCR8,
DGKA, DGKD, DGKE, DGKG, DGKH, DGKI, DGKQ, DGLUCY, DGUOK, DHCR24, DHDDS, DHDH, DHFR, DHFR2, DHODH, DHPS, DHRS1, DHRS13, DHRS3, DHRS4, DHRS4L2, DHRS7B, DHRS9, DHRSX, DHTKD1,
DHX15, DHX16, DHX29, DHX30, DHX32, DHX33, DHX34, DHX35, DHX36, DHX37, DHX38, DHX40, DHX57, DHX58, DHX8, DHX9, DIAPH1, DIAPH2, DIAPH3, DICER1, DIDO1, DIMT1, DIO1, DIO3, DIP2A,
DIP2B, DIP2C, DIPK1A, DIPK2A, DIRAS1, DIS3, DIS3L, DIS3L2, DISC1, DISP1, DISP2, DISP3, DIXDC1, DKC1, DKFZp434P228, DKK1, DKK2, DKK4, DKKL1, DLC1, DLEC1, DLEU1, DLEU7, DLG1, DLG2,
DLG3, DLG4, DLG5, DLGAP4, DLGAP5, DLL1, DLL3, DLL4, DLST, DLX1, DLX2, DLX3, DLX4, DLX5, DMAC2, DMAC2L, DMAP1, DMBT1, DMC1, DMGDH, DMKN, DMPK, DMRT2, DMRTA2, DMTF1,
DMTN, DMWD, DMXL1, DMXL2, DNA2, DNAAF1, DNAAF10, DNAAF11, DNAAF19, DNAAF2, DNAAF3, DNAAF4, DNAAF5, DNAAF6, DNAAF8, DNAAF9, DNAH10, DNAH11, DNAH12, DNAH14, DNAH2, DNAH3, DNAH5, DNAH6, DNAH7,
DNAH8, DNAI1, DNAI3, DNAI4, DNAI7, DNAJA1, DNAJA2, DNAJA3, DNAJB1, DNAJB11, DNAJB12, DNAJB14, DNAJB2, DNAJB4, DNAJB5, DNAJB9, DNAJC1, DNAJC10, DNAJC11, DNAJC12, DNAJC13, DNAJC14, DNAJC16, DNAJC17, DNAJC19,
DNAJC2, DNAJC21, DNAJC24, DNAJC25, DNAJC25-GNG10, DNAJC27, DNAJC28, DNAJC3, DNAJC30, DNAJC4, DNAJC5, DNAJC5B, DNAJC7, DNAJC8, DNAJC9, DNAL1, DNAL4, DNASE1, DNASE1L3, DNASE2, DNHD1, DNLZ, DNM1, DNM1L, DNM2,
DNM3, DNMBP, DNMT1, DNMT3A, DNMT3B, DNPEP, DNPH1, DNTTIP1, DNTTIP2, DOC2A, DOC2B, DOCK1, DOCK10, DOCK11, DOCK2, DOCK3, DOCK4, DOCK5, DOCK7, DOCK8, DOCK9, DOHH, DOK1, DOK2, DOK4,
DOK6, DOK7, DOLK, DOLPP1, DONSON, DOP1A, DOP1B, DORIP1, DOT1L, DPAGT1, DPCD, DPEP2, DPF1, DPF2, DPF3, DPH1, DPH3, DPH5, DPH6, DPH7, DPM1, DPM2, DPM3, DPP10, DPP3,
DPP4, DPP7, DPP8, DPP9, DPPA4, DPY19L1, DPY19L3, DPY19L4, DPY30, DPYS, DPYSL2, DPYSL3, DPYSL4, DR1, DRAM1, DRAM2, DRAP1, DRAXIN, DRC10, DRC3, DRC4, DRC7, DRC8, DRC9, DRD3,
DRG1, DRG2, DROSHA, DSC2, DSC3, DSCAML1, DSCC1, DSE, DSG2, DSN1, DSP, DST, DSTN, DSTYK, DTD1, DTD2, DTHD1, DTL, DTNA, DTNB, DTNBP1, DTWD1, DTWD2, DTX3L, DTYMK,
DUS1L, DUS2, DUS3L, DUS4L, DUSP1, DUSP10, DUSP11, DUSP12, DUSP13B, DUSP14, DUSP16, DUSP18, DUSP19, DUSP2, DUSP23, DUSP28, DUSP3, DUSP4, DUSP5, DUSP6, DUSP7, DUSP8, DUT, DVL1, DVL2,
DVL3, DXO, DYDC1, DYM, DYNC1H1, DYNC1I2, DYNC1LI1, DYNC1LI2, DYNC2H1, DYNC2I1, DYNC2I2, DYNC2LI1, DYNLL1, DYNLL2, DYNLRB1, DYNLT1, DYNLT2, DYNLT2B, DYNLT3, DYNLT4, DYRK1A, DYRK1B, DYRK2, DYRK3, DYRK4,
DYSF, DZANK1, DZIP1L, DZIP3, E2F1, E2F2, E2F3, E2F4, E2F5, E2F6, E2F7, E4F1, EAF1, EAF2, EAPP, EARS2, EBAG9, EBF1, EBF2, EBF3, EBF4, EBI3, EBNA1BP2, EBPL, ECD,
ECE1, ECE2, ECH1, ECHDC1, ECHDC2, ECHS1, ECI1, ECI2, ECM1, ECSIT, ECT2, EDA2R, EDAR, EDC3, EDC4, EDDM13, EDDM3A, EDDM3B, EDEM1, EDEM2, EDEM3, EDF1, EDN1, EDNRA, EDNRB,
EDRF1, EEA1, EED, EEF1A1, EEF1AKMT1, EEF1AKMT2, EEF1AKMT3, EEF1AKMT4, EEF1AKMT4-ECE2, EEF1B2, EEF1D, EEF1E1, EEF1E1-BLOC1S5, EEF1G, EEF2, EEF2K, EEFSEC, EEIG1, EEIG2, EEPD1, EFCAB11, EFCAB12, EFCAB13, EFCAB14, EFCAB7

Transcription factor: TCF7L2 (transcription factor 7 like 2)
